microRNA set: OR2D2
Species: Homo sapiens
Database: miEAA, miRTarBase mature

microRNAs (11):
hsa-miR-1264, hsa-miR-3616-5p, hsa-miR-4476, hsa-miR-4786-3p, hsa-miR-548ao-5p, hsa-miR-548ax, hsa-miR-5585-5p, hsa-miR-573, hsa-miR-671-5p, hsa-miR-6876-5p, hsa-miR-8065
